Transcription factor: IRX2 (iroquois homeobox 2)
Organism: Homo sapiens
Source: ChEA3 tissue library, lung
Content: genes co-expressed with the factor in samples of this tissue

Co-expressed genes (300):
IRX2-DT C1orf116 SFTA3 LPCAT1 TMEM125 TMEM63B SUSD2 TMPRSS2 NAPSA MMP28 PPP1R13B UNC13B HLF PLXNA2 GPD1L SLC34A2 EPB41L5 ADGRF5 SNX25 MAGI3 NKX2-1 IRX5 SCNN1B SELENBP1 CACNA2D2
PTPN13 CYP2B7P AXIN2 LRRK2 SLC15A2 MTARC2 NDNF CTSH ESRP2 USP54 SFTPD ENTREP1 IRX3 HOPX ATP11A ATP13A4 RHOBTB2 PDZD2 ZNF204P ABCA3 DUOX1 DHCR24 RNF145 FAM184A SLC39A8
MUC1 CDKL2 PARM1 ROS1 NR3C2 DRAM1 CYB5A PLA2G4F CGNL1 CXCL17 KCNS3 RAB11FIP1 SNX30 NEDD4L SFTA2 FHDC1 PRKCZ IL6R PPP2R5A CYP4Z1 EMP2 TLE2 ANKRD29 LMO7 ITGB6
RNASE1 PEBP4 NPC2 AQP4 NEBL RASGRF1 LGI3 CACHD1 LAMP3 ANOS1 COL4A3 OCLN ST3GAL5 TPPP BCAM HOXD1 PRDM16 RPS6KA2 FLRT3 FAM20A CPAMD8 PRR15L SDC4 MFSD2A NOD1
IRX1 AHCYL2 SFTPA1 LMTK1 DYRK1A NPNT HSD17B4 KIAA0408 CRY2 TAPT1 MAOA WIF1 DUOXA1 CRTAC1 HSD17B6 LRIG1 ALS2CL FOLR1 UBL3 GGTLC1 DLC1 LNX2 RAB17 SFTPA2 NHSL1
TSPAN13 AFDN CEBPA ACADL AQP3 ITPR3 SLC22A31 ZDHHC11B SACK1E MEGF6 TNS2 TMEM163 B3GNT8 LRRN4 FCHO2 NPR1 WSB1 CNTN6 WWC2 LMO3 ASAP3 TNS1 CLDN18 TMT1A STEAP4
SFTPB GSAP C4BPA TNNC1 WWC3 GPC4 DTX4 ANKRD65 AQP1 ARHGEF2 ATOH8 CYP4B1 FNIP2 GAB1 MAP3K6 PIGR ZNF385B TFCP2L1 SPRING1 GLCCI1 AMY2B PFKFB2 AGER AGR3 ELAPOR2
SH3YL1 CYBRD1 GOLGA2P7 GRAMD2A ATP8A1 SELENOP SFTPC RHOB IFT140 SECISBP2L ANKRD6 SLC1A1 SCTR ABCC6 OTULINL PLXNB1 ALOX15B DAAM2 CLIC6 ARHGAP44 ESYT3 RAPGEF5 NEDD9 ATP2C2 TSPAN12
MYO5C CLIC5 AC007325.2 NRBP2 APLP2 FAAH SLC25A27 AMY1B SHE PLA2G1B LIFR WNT3A CADPS2 GNAQ GATA6 CIRBP PDPN TDRD10 MS4A15 N4BP1 FOXA2 PHF2 ARHGEF26 MPZL2 CYP4X1
MST1L SLCO4C1 ARHGAP31 CNKSR1 CASZ1 SORT1 PPP4R1 C2 SGMS2 PTPN21 SLC46A2 MID1IP1 RBPMS ZMAT1 CEBPD ZBTB4 SLC26A9 HYAL1 DOCK9 LIMCH1 STAT6 JMJD7-PLA2G4B ACSS2 MEGF9 SORCS2
MBIP FBXW4 CD302 RGL3 MGAT3 ETS2 MICAL2 SHROOM4 MKNK2 CALCOCO1 WDTC1 BMP3 ADGRD1 ID4 DAB2IP KIAA0319L KLF9 FGFR2 KLF13 JUN VWA2 SCNN1G PRODH CADM1 MUC15
KITLG C4A CTD-2005D20.1 ACSS1 IL34 CDC50B MECOM UPK3B TXNDC11 ST6GALNAC5 DDX17 QKI ACSL5 CYS1 DENND3 ECHDC2 CTSO PID1 FZD5 SLC5A9 SLC27A3 MST1P2 TCIM MAGI1 COBL
